Disease: dental caries
Species: Xenopus tropicalis
Database: Alliance of Genome Resources disease annotations
Description: A teeth hard tissue disease that is characterized by damage to a tooth that can happen when decay-causing bacteria in your mouth make acids that attack the tooth’s surface, or enamel.
Identifier: DOID:216
Synonyms: carious dentin; Dental caries extending into pulp; Dental caries of smooth surface; Dental caries pit and fissure; Dental Decay; Dental White Spot
Parent terms: is a bacterial infectious disease; is a teeth hard tissue disease; is a Tooth Demineralization
Child terms with annotated genes: dentin caries (3); root caries (1)
Evidence codes: IEA electronic annotation

Associated genes (4):
- LOC105946938 (interleukin-1 beta-like): implicated via orthology, IEA based on IL1B (Hsa)
- bcor (BCL6 corepressor): implicated via orthology, IEA based on BCOR (Hsa)
- il1b (interleukin 1 beta): implicated via orthology, IEA based on IL1B (Hsa)
- mhc2-dab (major histocompatibility complex, class II, DA beta): implicated via orthology, IEA based on HLA-DQB1 (Hsa)

Further genes annotated to more specific terms (4):
LOC100491504, LOC101732654, LOC116412268, alb
